# hippocampal mossy fiber expansion

Organism: Canis lupus familiaris
Source: Gene Ontology annotations
Aspect: cellular component
Evidence codes: IEA electronic annotation

Synaptic expansion of hippocampal mossy fiber axon that makes contact with the thorny excrescences of hippocampal CA3 pyramidal cell dendrites.

Genes annotated directly (2):
- TNN (tenascin N): located in, IEA
- MICAL1 (microtubule associated monooxygenase, calponin and LIM domain containing 1): located in, IEA

Identifier: GO:1990026
Parent terms: is a terminal bouton; part of hippocampal mossy fiber
